COACH Syndrome 1
Homo sapiens, Rat Genome Database disease ontology annotations

Identifier: DOID:9000639
Synonyms: COACH1
Parent terms: is a COACH syndrome
Evidence codes: IAGP association of genotype and phenotype

Genes annotated directly (3):
- CC2D2A (coiled-coil and C2 domain containing 2A): IAGP from ClinVar PMID:18414213; IAGP from ClinVar PMID:18950740; IAGP from ClinVar PMID:19777577; 2 more
- RPGRIP1L (RPGRIP1 like): IAGP from ClinVar PMID:25741868
- TMEM67 (transmembrane protein 67): IAGP from OMIM; IAGP from ClinVar PMID:17160906; IAGP from ClinVar PMID:17377820; 12 more
